Organism: Homo sapiens
Source: Harmonizome dataset DISEASES Text-mining Gene-Disease Association Evidence Scores
Set type: disease
Association: gene-disease associations from automated text-mining of biomedical literature
Measurement: association by text-mining

Genes (268):
MLLT1 SDHD PACRG CCDC122 MBD1 CD4 IL2 SLC11A1 EHF HLA-DRB1 TLR2 NELFCD LSR CD1B TNF MLEC HSPD1 ADGB TRGJ2 IL12RB2 LILRA2 PRKN DDX27 OR6N2 ANXA4
NOD2 CD79A C1orf141 LYZ IL10 LACC1 ALB BTNL2 RIPK2 GNLY TLR1 CD209 TNFSF15 FLNA TNP1 HLA-A LRRK2 PKD2L1 RAB32 FCN2 HLA-DQA1 TRGC2 IL1B HSPE1 IL4
CCDC88B LUM CXCL10 MRC1 HLA-C CASR CORO1A CRBN CDKN2A CRP SLAMF1 CSF2 NFKBIL1 APOH HTRA4 GUSB NINJ1 ALPG ALPP ALPL IL12B IL2RA CD68 HLA-DRB4 ARHGAP44
EGR3 HLA-DQB3 HSPA4 LDAH GNG8 VDR WDFY2 IL17F GTPBP6 FOXP3 OR13F1 IL10RB LILRP1 CAVIN4 SRCIN1 CD86 DHPS SAA1 MBL2 VIL1 IL31RA MMP2 HLA-DRB5 MICA ICAM1
GPR148 ACP3 KRT39 CD83 IFNG IRF6 OXSM POLA1 CUL4A NOVA2 NGFR LTF DAG1 CPZ PGD CD80 QRSL1 SCP2 MGAT4C PCDHGA10 MAPKAP1 PGM2 SLC35B4 IFNGR1 BCHE
AP1AR SRI FOXN1 NOD1 PEX3 CRAT NEBL TGFB1 PRF1 LTA SOD2 HLA-B GNAL NGF TLR4 PLIN2 IRGM GGT5 SNRPD2 ADA CCL4 MPIG6B CD163 CREB3L4 CCL3
DHFR IL12RB1 LEP FCN1 NPS NLN DYNLT1 DPT TES CCL2 OR5K1 PMF1 DEFB103A S100A9 DDB1 TF FN1 C3 STAB1 ESX1 IL5RA DEFB1 CD8B IL6 KIR2DL1
CD1D CCL11 DEFB103B CD2 PTH TLR6 ATAD3C LDHC IDH3G PEX2 IDH3A IL1A LGALS3 IL13RA1 CDR1 TOLLIP ERAS ZBTB17 G6PD MPO HDAC7 SLC11A2 IDH3B LAP3 GCNT4
HP GPR17 LCK GGT2P LAMB2 TAC1 HPR CD69 GGT1 STAT5A C1QTNF5 GLB1 PTBP2 FGF8 TMBIM6 IL18RAP CR1 NFIC NFIX HLA-DPB1 TSN F2 CARD17P B2M LDHA
RORC S100A10 IL31 KIR2DL3 KIR3DL2 SHMT1 SLC25A16 LDHB NOS2 SLC17A5 LIPE HLA-E SPG7 NEU2 C4A LAMP3 HSD11B2 FCN3 NDN RNF112 CTLA4 MASP2 PPP1R14A KIR2DL2 ITGAX
NT5C CD3D JPT1 CCR2 IL22 GLO1 CD7 ICAM3 HLA-DQA2 GSR AMD1 CDSN PLIN1 KRT16 NDUFA5 PRRC2A S100A12 GALC

Gene list: leprosy
A chronic granulomatous infection caused by MYCOBACTERIUM LEPRAE. The granulomatous lesions are manifested in the skin, the mucous membranes, and the peripheral nerves. Two polar or principal types are lepromatous and tuberculoid. (Experimental Factor Ontology, EFO_0001054)
